Set: Craniometaphyseal dysplasia autosomal dominant
Species: Homo sapiens
Database: Enrichr library Rare Diseases AutoRIF ARCHS4 Predictions
Set type: genes associated with a disease
Resource: https://amp.pharm.mssm.edu/geneshot/

Genes (200):
CREB3L2, ZBTB20, GDPGP1, NEUROD1, ATAD3C, PRRG3, EIF2S2P4, TUBB8P4, EDIL3, SAMD12, NANOS1, TIAM1, FIBP, CTSK, CACNA1A, PHACTR2, RIN2, SUPT20HL2, TUBB8, ANGPTL7, YBX1P2, CENATAC, SCUBE1, FKBP9, NPM1P40,
TM4SF4, DCDC2, TFPI, NEDD9, LRRC69, MAFF, LIPH, RP4-569D19.5, MIA2, SYNJ2, CCDC27, OR8G5, DMP1, LUM, GTF2A1L, SOST, CPE, SOHLH2, AURKC, RANBP3L, KPNA7, NPM2, PDGFA, LVRN, IL22RA2,
TUBBP5, USP2, NCAPD2P1, PLEKHA3, DPPA3, GMFB, ZAR1, KCNJ3, EIF4E1B, COL8A1, ZHX3, RP3-454G6.2, DMRTB1, TPRXL, KCNJ2, SEC22B, PHKG1, NEDD4L, SLC9B2, NEUROD2, MARVELD2, PLA2R1, DPP6, PTPN3, KANK1,
IRF2BPL, RP11-113I24.1, CCNB3, FIGLA, OMD, RP1-253B10.1, TTR, SFRP4, PHEX, SCG5, CARMIL1, RELN, ZNF840P, C11orf40, ETFDH, RAB33B, IBSP, NLRP9, PRXL2C, EBLN1, OOSP2, WEE2, DPPA5, SLC6A5, SLC13A5,
CACNA1D, SERPINF1, BMP8B, PABPN1L, F2RL2, ELL2, CCKAR, DPP4, BOD1, KLLN, TOR1AIP2, H1-1, BTG4, FNDC3B, TUBB8P7, CHAD, ANGPTL2, SH2D4A, CLIP1, ZNF302, EZHIP, LRRC15, BCL2L10, SP7, MXRA7,
PDE6C, RPS6KA6, ACTL8, GCG, FAM220A, GBP1P1, PPARA, CNNM2, PLOD2, SERPINA5, NOL3, MEPE, ABCC6P1, SCGB2A1, KCNMA1, HOOK3, SPG7, ISM1, ANKH, HNRNPA1P54, PDE8B, TMTC1, NLRP4, OOSP1, ITGA10,
RPSAP48, ACCSL, HSF2BP, NLRP11, CFAP58, TECTA, TUBB8P9, OOEP, PRR19, A1CF, SHC4, CHST5, SAR1B, SHOX, RP11-38O23.4, RIIAD1, COMP, RAB12, SLC16A7, GDF9, NLRP13, ITGBL1, CCN2, CLOCK, RAPH1,
TUBB7P, H1-8, ASPN, MKRN6P, HOMER2, UCN3, LTBP1, OGN, NAALADL2, CFI, HTRA1, SINHCAFP3, REC114, ZAR1L, FGF12, TRIM77, ARFGEF3, B4GALT1, UNC13C, KIAA1217, ABCB4, MLN, COL10A1, FOXP1, CXCL14
